# limb epidermis development

Organism: Mus musculus
Source: Gene Ontology annotations
Aspect: biological process
Evidence codes: IEP expression pattern; IMP mutant phenotype

The process whose specific outcome is the progression of the epidermis of the limb over time, from its formation to the mature structure. The limb epidermis is the outer epithelial layer of the limb, it is a complex stratified squamous epithelium.

Genes annotated directly (2):
- Pias4 (protein inhibitor of activated STAT 4): acts upstream of or within, IEP PMID:10854042
- Kdf1 (keratinocyte differentiation factor 1): involved in, IMP PMID:24075906

Identifier: GO:0060887
Parent terms: is a skin epidermis development; part of limb development
